Set: PMC3318588 F8
Species: Homo sapiens
Database: Enrichr library PFOCR Pathways 2023
Study: PMC3318588
Set type: genes read from a pathway figure of a published paper
Resource: https://pfocr.wikipathways.org/

Genes (9):
- ARHGAP1 (Rho GTPase activating protein 1)
- ATP2B4 (ATPase plasma membrane Ca2+ transporting 4)
- EPHB4 (EPH receptor B4)
- GIT2 (GIT ArfGAP 2)
- GLMN (glomulin)
- GUSB (glucuronidase beta)
- MYO6 (myosin VI)
- RAPGEF2 (Rap guanine nucleotide exchange factor 2)
- YAP1 (Yes1 associated transcriptional regulator)
